Organism: Nakaseomyces glabratus CBS 138
Source: Gene Ontology annotations
Aspect: biological process
Evidence codes: IEA electronic annotation

Genes annotated directly (1):
- CAGL0J01089g: acts upstream of or within, IEA

Further genes annotated to more specific terms (2):
CAGL0E05720g, CAGL0G03399g

GO term: negative regulation of mitotic metaphase/anaphase transition
Any process that stops, prevents, or reduces the frequency, rate or extent of the cell cycle process in which a cell progresses from metaphase to anaphase during mitosis, triggered by the activation of the anaphase promoting complex by Cdc20/Sleepy homolog which results in the degradation of Securin.
Identifier: GO:0045841
Synonyms: down regulation of mitotic metaphase/anaphase transition; down-regulation of mitotic metaphase/anaphase transition; downregulation of mitotic metaphase/anaphase transition
Parent terms: is a regulation of mitotic metaphase/anaphase transition; is a negative regulation of mitotic nuclear division; is a negative regulation of mitotic cell cycle phase transition; is a negative regulation of metaphase/anaphase transition of cell cycle; is a negative regulation of mitotic sister chromatid separation
Regulates: negatively regulates metaphase/anaphase transition of mitotic cell cycle
Child terms with annotated genes: mitotic spindle assembly checkpoint signaling (2)
